Organism: Rattus norvegicus
Source: miEAA, miRWalk GO mature

microRNAs (2):
rno-miR-29b-3p rno-miR-322-5p

microRNA set: GO0014012 peripheral nervous system axon regeneration
